Ibandronate
Homo sapiens, Probes & Drugs

Targets (6):
- AGTR1 (angiotensin II receptor type 1): biochemical pActivity 5.21
- FDFT1 (farnesyl-diphosphate farnesyltransferase 1): inhibitor; biochemical pActivity 6.19
- FDPS (farnesyl diphosphate synthase): inhibitor; biochemical pActivity 6.71; drug target
- GGPS1 (geranylgeranyl diphosphate synthase 1): inhibitor; biochemical pActivity 4.09
- OPRM1 (opioid receptor mu 1): biochemical pActivity 5.07
- PDE3A (phosphodiesterase 3A): biochemical pActivity 5.72
